Organism: Saccharomyces cerevisiae S288C
Source: Alliance of Genome Resources disease annotations
Evidence codes: IEA electronic annotation

Associated genes (1):
- MYO1 (myosin 1): implicated via orthology, IEA based on MYH7 (Hsa)

Disease: hypoplastic left heart syndrome
A congenital heart disease characterized by abnormal development of the left-sided structures of the heart.
Identifier: DOID:9955
Synonyms: HLHS; left heart hypoplasia syndrome
Parent terms: is a congenital heart disease; is a syndrome
